Organism: Homo sapiens
Source: Harmonizome dataset GeneRIF Biological Term Annotations
Set type: biological term
Association: gene-biological term associations from literature-supported statements describing functions of genes
Measurement: association by literature curation

Genes (110):
ADORA2B, AGTR1, AKT1, APEX1, AR, ARHGAP31, ARRB2, ATF7IP, ATXN3, BBC3, CALD1, CCL7, CCN2, CCNT1, CD40, CDK4, CLCN4, COL1A1, COL2A1, CPSF6, CSRP3, CTNNB1, CXCL12, CXCL8, CXCR4,
EDN1, EFNB2, EGFR, ELF5, FLT3, FMR1, FOXE1, GABRR1, GBP2, GOLPH3, GRP, GRPR, H1-1, HIF1A, HTT, IAPP, IGF1, IGFBP1, IL1B, IL22, IL33R, IL6, ILK, IWS1, JUN,
KCNMB1, KCNQ1, KDR, KSR1, MAP2K6, MAPK1, MAPK14, MAPK3, MAPK8, MAPK9, MBL2, MIR155, MIR21, MLANA, MMP1, MMP2, MMP3, MMP7, MPZ, MYH9, MYLK3, MYO15A, MYO18A, NFAT5, NOS3,
NPM1, NRDC, OPRM1, PIGF, PIK3CA, PLA2G4A, PRMT1, PTGIS, PTGS2, PTK2, RB1, RBFOX1, RPGR, RTN4, RUNX2, SHC1, SLC8A1, SLC9A1, SMAD3, SRC, SRPK1, STAT3, SUMO3, TGFB1, TP53BP1,
TRPM3, TRPM7, TRPV4, TTK, TTN, VEGFA, WWC1, YWHAG, YWHAZ, ZYX

Gene set: stretch
